Module: cell activation (IL15, IL23, TNF) (M24)
Species: Homo sapiens
Database: Blood transcription modules (Li and others, 2014)

Genes (15):
- COL3A1 (collagen type III alpha 1 chain)
- NFKB2 (nuclear factor kappa B subunit 2)
- SERPING1 (serpin family G member 1)
- CD83 (CD83 molecule)
- FN1 (fibronectin 1)
- IL23A (interleukin 23 subunit alpha)
- A2M (alpha-2-macroglobulin)
- MAP3K8 (mitogen-activated protein kinase kinase kinase 8)
- TF (transferrin)
- TNFAIP3 (TNF alpha induced protein 3)
- IL15 (interleukin 15)
- SBNO2 (strawberry notch homolog 2)
- TNF (tumor necrosis factor)
- BCL3 (BCL3 transcription coactivator)
- PDGFRA (platelet derived growth factor receptor alpha)
